Structure: foot pre-cartilage condensation
Species: Mus musculus
Database: Alliance of Genome Resources curated wild-type expression
Identifier: EMAPA:32656
Parent terms: is a hindlimb pre-cartilage condensation; part of foot mesenchyme
Child terms with annotated genes: talus pre-cartilage condensation (1); hindlimb digit pre-cartilage condensation (26)
Aspect: anatomical structure

Genes expressed here (18):
- Cdon (cell adhesion associated, oncogene regulated): (TS20, knock-in reporter) PMID:36265686
- Gas1 (growth arrest specific 1): (TS20, knock-in reporter) PMID:36265686
- Col2a1 (collagen, type II, alpha 1): (TS20, RNA in situ) PMID:23501471
- Wnt11 (WNT family member 11): (TS21, RNA in situ) PMID:7547479
- Robo1 (roundabout guidance receptor 1): (TS21, RNA in situ) PMID:33347679
- Met (met proto-oncogene, receptor tyrosine kinase): (TS20, RNA in situ) PMID:11061428
- Cdh2 (cadherin 2): (TS21, RNA in situ) PMID:7750650
- Sox9 (SRY (sex determining region Y)-box 9): (TS20, immunohistochemistry) PMID:23860260; (TS20, RNA in situ) PMID:19383632; 2 more
- Irx2 (Iroquois homeobox 2): (TS20, RNA in situ) PMID:11520674; (TS20, RNA in situ) PMID:11472848
- Gli1 (GLI-Kruppel family member GLI1): (TS20, RNA in situ) PMID:11118883
- Hmgb1 (high mobility group box 1): (TS20, immunohistochemistry) PMID:23860260
- Smad5 (SMAD family member 5): (TS20, immunohistochemistry) PMID:33217406
- Boc (BOC cell adhesion associated, oncogene regulated): (TS20, knock-in reporter) PMID:36265686
- Myb (Myb proto-oncogene, transcription factor): (TS20, RNA in situ) PMID:25845979; (TS21, RNA in situ) PMID:25845979
- Irx1 (Iroquois homeobox 1): (TS20, RNA in situ) PMID:11520674
- Rarg (retinoic acid receptor, gamma): (TS21, RNA in situ) PMID:2161730
- Ptch1 (patched 1): (TS20, RNA in situ) PMID:11118883
- Smad1 (SMAD family member 1): (TS20, immunohistochemistry) PMID:33217406

Further genes annotated to more specific terms (17):
- Ccn1 (cellular communication network factor 1)
- Cnmd (chondromodulin)
- Cyp26b1 (cytochrome P450, family 26, subfamily b, polypeptide 1)
- Ets2 (Ets proto-oncogene 2, transcription factor)
- Extl1 (exostosin-like glycosyltransferase 1)
- Gli2 (GLI-Kruppel family member GLI2)
- Gli3 (GLI-Kruppel family member GLI3)
- Igf1r (insulin-like growth factor I receptor)
- Igf2 (insulin-like growth factor 2)
- Igfbp5 (insulin-like growth factor binding protein 5)
- Ihh (Indian hedgehog)
- Nfatc1 (nuclear factor of activated T cells, cytoplasmic, calcineurin dependent 1)
- Papss2 (3'-phosphoadenosine 5'-phosphosulfate synthase 2)
- Rara (retinoic acid receptor, alpha)
- Ror2 (receptor tyrosine kinase-like orphan receptor 2)
- Trps1 (transcriptional repressor GATA binding 1)
- Tsc22d1 (TSC22 domain family, member 1)
